AMP transport
Aspergillus nidulans FGSC A4, Gene Ontology annotations

The directed movement of AMP, adenosine monophosphate, into, out of or within a cell, or between cells, by means of some agent such as a transporter or pore.

Identifier: GO:0080121
Synonyms: adenosine monophosphate transport
Parent terms: is a purine ribonucleotide transport; is a adenine nucleotide transport
Aspect: biological process
Evidence codes: IEA electronic annotation

Genes annotated directly (1):
- pmp47 (putative peroxisomal membrane protein Pmp47): involved in, IEA
